# basal ganglia cerebrovascular disease

Organism: Danio rerio
Source: Alliance of Genome Resources disease annotations
Evidence codes: IEA electronic annotation

A pathological condition caused by impaired blood flow in the basal regions of cerebral hemispheres (BASAL GANGLIA), such as INFARCTION; HEMORRHAGE; or ISCHEMIA in vessels of this brain region including the lateral lenticulostriate arteries. Primary clinical manifestations include involuntary movements (DYSKINESIAS) and muscle weakness (HEMIPARESIS).

Associated genes (2):
- gsnb (gelsolin b): marker via orthology, IEA based on GSN (Hsa)
- gsna (gelsolin a): marker via orthology, IEA based on GSN (Hsa)

Identifier: DOID:10991
Synonyms: Basal Ganglia Vascular Disease; basal ganglia vascular diseases; Lenticulostriate Vascular Disease; Lenticulostriate Vascular Diseases; Lenticulostriate Vasculopathies; Lenticulostriate Vasculopathy
Parent terms: is a cerebrovascular disease; is a basal ganglia disease
